Organism: Homo sapiens
Source: Enrichr library DisGeNET
Set type: genes associated with a disease
Resource: https://www.disgenet.org

Genes (94):
- ACTB (actin beta)
- ACTG1 (actin gamma 1)
- ANKLE2 (ankyrin repeat and LEM domain containing 2)
- ARHGAP31 (Rho GTPase activating protein 31)
- ARX (aristaless related homeobox)
- ASPM (assembly factor for spindle microtubules)
- ATP6V0A2 (ATPase H+ transporting V0 subunit a2)
- ATP6V1A (ATPase H+ transporting V1 subunit A)
- ATP6V1E1 (ATPase H+ transporting V1 subunit E1)
- ATR (ATR checkpoint kinase)
- B3GALNT2 (beta-1,3-N-acetylgalactosaminyltransferase 2)
- B4GAT1 (beta-1,4-glucuronyltransferase 1)
- CCBE1 (collagen and calcium binding EGF domains 1)
- CCDC88A (coiled-coil and HOOK domain protein 88A)
- CDK5RAP2 (CDK5 regulatory subunit associated protein 2)
- CDK6 (cyclin dependent kinase 6)
- CEP135 (centrosomal protein 135)
- CEP152 (centrosomal protein 152)
- CEP63 (centrosomal protein 63)
- CIT (citron rho-interacting serine/threonine kinase)
- CNTNAP2 (contactin associated protein 2)
- COL4A1 (collagen type IV alpha 1 chain)
- CPAP (centrosome assembly and centriole elongation protein)
- CRPPA (CDP-L-ribitol pyrophosphorylase A)
- DAG1 (dystroglycan 1)
- DCHS1 (dachsous cadherin-related 1)
- DCX (doublecortin)
- DYNC1H1 (dynein cytoplasmic 1 heavy chain 1)
- ETFA (electron transfer flavoprotein subunit alpha)
- ETFB (electron transfer flavoprotein subunit beta)
- ETFDH (electron transfer flavoprotein dehydrogenase)
- FIG4 (FIG4 phosphoinositide 5-phosphatase)
- FKRP (fukutin related protein)
- FKTN (fukutin)
- FLVCR2 (FLVCR choline and putative heme transporter 2)
- FOXG1 (forkhead box G1)
- KATNB1 (katanin regulatory subunit B1)
- KIF14 (kinesin family member 14)
- KIF2A (kinesin family member 2A)
- KIF5C (kinesin family member 5C)
- KIFBP (kinesin family binding protein)
- KNL1 (kinetochore scaffold 1)
- LAGE3 (L antigen family member 3)
- LAMB1 (laminin subunit beta 1)
- LARGE1 (LARGE xylosyl- and glucuronyltransferase 1)
- MCPH1 (microcephalin 1)
- MFSD2A (MFSD2 lysolipid transporter A, lysophospholipid)
- NDE1 (nudE neurodevelopment protein 1)
- NFIX (nuclear factor I X)
- NSDHL (NAD(P) dependent 3-beta-hydroxysteroid dehydrogenase NSDHL)
- NUP107 (nucleoporin 107)
- OCLN (occludin)
- OSGEP (O-sialoglycoprotein endopeptidase)
- PAFAH1B1 (platelet activating factor acetylhydrolase 1b regulatory subunit 1)
- PEX10 (peroxisomal biogenesis factor 10)
- PEX2 (peroxisomal biogenesis factor 2)
- PHC1 (polyhomeotic homolog 1)
- PHGDH (phosphoglycerate dehydrogenase)
- PIK3R2 (phosphoinositide-3-kinase regulatory subunit 2)
- POMGNT1 (protein O-linked mannose N-acetylglucosaminyltransferase 1 (beta 1,2-))
- POMGNT2 (protein O-linked mannose N-acetylglucosaminyltransferase 2 (beta 1,4-))
- POMK (protein O-mannose kinase)
- POMT1 (protein O-mannosyltransferase 1)
- POMT2 (protein O-mannosyltransferase 2)
- PSAT1 (phosphoserine aminotransferase 1)
- PYCR2 (pyrroline-5-carboxylate reductase 2)
- RAB18 (RAB18, member RAS oncogene family)
- RAB3GAP1 (RAB3 GTPase activating protein catalytic subunit 1)
- RAB3GAP2 (RAB3 GTPase activating non-catalytic protein subunit 2)
- RELN (reelin)
- RMND1 (required for meiotic nuclear division 1 homolog)
- RNU4ATAC (RNA, U4atac small nuclear)
- RXYLT1 (ribitol xylosyltransferase 1)
- SASS6 (SAS-6 centriolar assembly protein)
- SNAP29 (synaptosome associated protein 29)
- STIL (STIL centriolar assembly protein)
- TAF13 (TATA-box binding protein associated factor 13)
- TBC1D20 (TBC1 domain family member 20)
- TBCB (tubulin folding cofactor B)
- TCTN2 (tectonic family member 2)
- TMTC3 (transmembrane O-mannosyltransferase targeting cadherins 3)
- TP53RK (TP53 regulating kinase)
- TPRKB (TP53RK binding protein)
- TUBA1A (tubulin alpha 1a)
- TUBA1B (tubulin alpha 1b)
- TUBB2B (tubulin beta 2B class IIb)
- TUBGCP6 (tubulin gamma complex component 6)
- VAC14 (VAC14 component of PIKFYVE complex)
- VLDLR (very low density lipoprotein receptor)
- WDR62 (WD repeat domain 62)
- WDR73 (WD repeat domain 73)
- ZIC1 (Zic family zinc finger 1)
- ZNF592 (zinc finger protein 592)
- ZNHIT3 (zinc finger HIT-type containing 3)

Gene list: Pachygyria
